intrinsic apoptotic signaling pathway in response to hydrogen peroxide
Macaca mulatta, Gene Ontology annotations

The series of molecular signals in which an intracellular signal is conveyed to trigger the apoptotic death of a cell. The pathway is induced in response to hydrogen peroxide (H2O2).

Identifier: GO:0036481
Synonyms: hydrogen peroxide-induced intrinsic apoptotic signaling pathway; intrinsic apoptotic signaling pathway in response to H2O2
Parent terms: is a intrinsic apoptotic signaling pathway in response to oxidative stress; part of hydrogen peroxide-mediated programmed cell death
Aspect: biological process
Evidence codes: IEA electronic annotation

Genes annotated directly (3):
- MAP2K4 (mitogen-activated protein kinase kinase 4): involved in, IEA
- PDCD10 (programmed cell death 10): involved in, IEA
- STK25 (serine/threonine kinase 25): involved in, IEA
